Disease: posterior polymorphous corneal dystrophy 1
Species: Caenorhabditis elegans
Database: Alliance of Genome Resources disease annotations
Description: A posterior polymorphous corneal dystrophy that has material basis in autosomal dominant inheritance of mutation in the OVOL2 gene on chromosome 20p11.23.
Identifier: DOID:0110855
Synonyms: CHED1; corneal endothelial dystrophy 1; corneal endothelial dystrophy 1, autosomal dominant; hereditary polymorphous posterior corneal dystrophy; Maumenee corneal dystrophy; OVOL2-related condition
Parent terms: is a autosomal dominant disease; is a posterior polymorphous corneal dystrophy
Evidence codes: IEA electronic annotation

Associated genes (2):
- ceh-10 (Homeobox protein ceh-10): implicated via orthology, IEA based on VSX1 (Hsa)
- lin-48 (Transcription factor ovo-like homolog lin-48): implicated via orthology, IEA based on OVOL2 (Hsa)
